GO term: negative regulation of death-inducing signaling complex assembly
Species: Homo sapiens
Database: Gene Ontology annotations
Description: Any process that stops, prevents or reduces the frequency, rate or extent of death-inducing signaling complex assembly.
Identifier: GO:1903073
Synonyms: down regulation of DD-mediated complex assembly; down regulation of death domain-mediated complex assembly; down regulation of death domain-mediated complex assembly involved in extrinsic apoptotic pathway; down regulation of death-inducing signaling complex assembly; down regulation of death-inducing signaling complex formation; down regulation of death-inducing signalling complex assembly
Parent terms: is a negative regulation of protein-containing complex assembly; is a regulation of death-inducing signaling complex assembly; is a negative regulation of extrinsic apoptotic signaling pathway
Regulates: negatively regulates death-inducing signaling complex assembly
Aspect: biological process
Evidence codes: IMP mutant phenotype

Genes annotated directly (1):
- PARK7 (Parkinsonism associated deglycase): involved in, IMP PMID:21785459
